Fanconi renotubular syndrome 4
Rattus norvegicus, Rat Genome Database disease ontology annotations

A Fanconi syndrome that has material basis in heterozygous mutation in the HNF4A gene on chromosome 20q13.

Identifier: DOID:0080760
Synonyms: Fanconi Renotubular Syndrome 4 with Maturity-Onset Diabetes of the Young; FRTS4; FRTS4 with MOD; FRTS4 with MODY
Parent terms: is a maturity-onset diabetes of the young; is a autosomal dominant disease; is a Fanconi syndrome
Evidence codes: ISO sequence orthology

Genes annotated directly (2):
- Hnf4a (hepatocyte nuclear factor 4, alpha): ISO from OMIM; ISO from ClinVar PMID:10389854
- Scnn1b (sodium channel epithelial 1 subunit beta): ISO from ClinVar PMID:25741868
